Organism: Homo sapiens
Source: Harmonizome dataset Pathway Commons Protein-Protein Interactions
Set type: interacting protein
Association: protein-protein associations from low-throughput or high-throughput protein-protein interaction data
Measurement: association by data aggregation

Genes (71):
ALK ARHGAP9 CBL CDH2 CDK13 CENPF CSK CSNK2B CTNNB1 DGKZ EIF4B EPHA1 EPHB3 ERBB2 FKBP8 FN3K GADD45A GADD45G GAK GHR GSTK1 INSL6 INSR IRF7 IRS4
ITK ITPR3 JAK2 JAK3 JUP KRT18 KRT74 LCK LMNB1 LOX MAP2K4 MAP2K7 MAP3K1 MAP3K5 MAPK3 MAPK8IP3 MARK1 MEP1B MET MTIF2 MYLK NPM1 NSF PDGFRB PDLIM5
PDPK1 PDX1 PIK3R2 PLCB2 PLCG1 PPP2R5E PSMD11 PTPRM PXN RAB35 RAD17 SH3GL3 SMC6 SOCS1 SOCS5 STAT3 TEC TEK TK1 UBASH3A UBC

Gene list: PTPRK
protein tyrosine phosphatase, receptor type, K. The protein encoded by this gene is a member of the protein tyrosine phosphatase (PTP) family. PTPs are known to be signaling molecules that regulate a variety of cellular processes including cell growth, differentiation, mitotic cycle, and oncogenic transformation. This PTP possesses an extracellular region, a single transmembrane region, and two tandem catalytic domains, and thus represents a receptor-type PTP. The extracellular region contains a meprin-A5 antigen-PTP mu (MAM) domain, an Ig-like domain and four fibronectin type III-like repeats. This PTP was shown to mediate homophilic intercellular interaction, possibly through the interaction with beta- and gamma-catenin at adherens junctions. Expression of this gene was found to be stimulated by TGF-beta 1, which may be important for the inhibition of keratinocyte proliferation. [provided by RefSeq, Jul 2008] (NCBI Entrez Gene Database, 5796)
Link: http://www.ncbi.nlm.nih.gov/gene/5796
